Organism: Homo sapiens
Source: Gene Ontology annotations
Aspect: cellular component
Evidence codes: IBA biological aspect of ancestor; IDA direct assay; IEA electronic annotation; IMP mutant phenotype; ISS sequence or structural similarity; TAS traceable author statement

Genes annotated directly (29):
- ACTN2 (actinin alpha 2): is active in, IBA | located in, IEA
- AKAP13 (A-kinase anchoring protein 13): colocalizes with, IDA PMID:11546812
- CAPN2 (calpain 2): located in, TAS (existence overlaps T cell activation) PMID:12150984
- CDH1 (cadherin 1): colocalizes with, IDA PMID:24046456
- CDH2 (cadherin 2): colocalizes with, IDA PMID:24046456
- CLDN5 (claudin 5): colocalizes with, IDA PMID:25816133
- CORO1A (coronin 1A): colocalizes with, IDA (part of natural killer cell) PMID:24760828 | located in, IDA PMID:15800061
- DLC1 (DLC1 Rho GTPase activating protein): located in, IDA PMID:19158340
- EEF1A1 (eukaryotic translation elongation factor 1 alpha 1): located in, IDA PMID:19158340
- FLOT1 (flotillin 1): colocalizes with, IDA PMID:24046456
- FLOT2 (flotillin 2): colocalizes with, IDA PMID:24046456
- GSN (gelsolin): colocalizes with, IDA (part of T cell) PMID:23575248
- GYS2 (glycogen synthase 2): located in, ISS
- LANCL2 (LanC like glutathione S-transferase 2): located in, IDA PMID:16979580
- LASP1 (LIM and SH3 protein 1): located in, ISS; IEA
- LLGL1 (LLGL scribble cell polarity complex component 1): is active in, IBA | located in, IDA PMID:7542763
- MISP (mitotic spindle positioning): colocalizes with, IMP PMID:23509069
- MYADM (myeloid associated differentiation marker): located in, IDA PMID:21325632; IDA (part of endothelium) PMID:23264465
- MYO1A (myosin IA): located in, IDA PMID:8692943
- MYZAP (myocardial zonula adherens protein): colocalizes with, ISS; IEA
- PLEKHH2 (pleckstrin homology, MyTH4 and FERM domain containing H2): located in, ISS; IEA
- PPP1R9B (protein phosphatase 1 regulatory subunit 9B): is active in, IBA | located in, IEA
- RAPGEF3 (Rap guanine nucleotide exchange factor 3): colocalizes with, IDA (part of microvillus; part of filopodium; part of lamellipodium; part of thyroid follicular cell) PMID:21047789
- RDX (radixin): located in, ISS (part of microvillus; part of filopodium; part of lamellipodium; part of thyroid follicular cell); IEA
- SHROOM2 (shroom family member 2): colocalizes with, IDA PMID:16684770; ISS PMID:16684770
- SHROOM4 (shroom family member 4): colocalizes with, ISS; IEA | is active in, IBA
- SLC2A1 (solute carrier family 2 member 1): located in, IDA PMID:18347014
- SPTAN1 (spectrin alpha, non-erythrocytic 1): is active in, IBA | located in, IEA
- TRPV4 (transient receptor potential cation channel subfamily V member 4): located in, ISS; IEA

Genes annotated directly: is active in, IBA (22):
SHROOM3, SPTBN4, SPTBN1, SPTB, SPTBN5, SPTA1, SPTBN2, MYRIP, ACTN3, COTL1, SAMD14, GMFG, GMFB, SHROOM1, ACTN1, HIP1R, MLPH, ACTN4, LLGL2, WDR1, PPP1R9A, HIP1

Genes annotated directly: located in, IEA (8):
CFL1, CAP1, NF2, PJVK, DSTN, MED28, MTSS2, IQGAP1

Further genes annotated to more specific terms (20):
- ACTR2 (actin related protein 2)
- ANLN (anillin, actin binding protein)
- CALB1 (calbindin 1)
- CALB2 (calbindin 2)
- CIB2 (calcium and integrin binding family member 2)
- EPB41L2 (erythrocyte membrane protein band 4.1 like 2)
- FCHSD1 (FCH and double SH3 domains 1)
- KNCN (kinocilin)
- KRT19 (keratin 19)
- MAEA (macrophage erythroblast attacher, E3 ubiquitin ligase)
- MYH9 (myosin heavy chain 9)
- PIEZO1 (piezo type mechanosensitive ion channel component 1 (Er blood group))
- PIEZO2 (piezo type mechanosensitive ion channel component 2)
- PLS1 (plastin 1)
- PRKCB (protein kinase C beta)
- RTKN (rhotekin)
- SNX9 (sorting nexin 9)
- TMC2 (transmembrane channel like 2)
- VCL (vinculin)
- WASL (WASP like actin nucleation promoting factor)

GO term: cortical actin cytoskeleton
The portion of the actin cytoskeleton, comprising filamentous actin and associated proteins, that lies just beneath the plasma membrane.
Identifier: GO:0030864
Parent terms: is a cortical cytoskeleton; part of actin cytoskeleton
Child terms with annotated genes: actomyosin contractile ring (4); spectrin (9); actin cap (3); cuticular plate (12); terminal web (3)
